Organism: Homo sapiens
Source: Harmonizome dataset DisGeNET Gene-Phenotype Associations
Set type: phenotype
Association: gene-phenotype associations curated from genetic association studies
Measurement: genetic association by data aggregation from genome-wide association and other genetic association studies

Genes (21):
- PEX6 (peroxisomal biogenesis factor 6)
- SETX (senataxin)
- NOP56 (NOP56 ribonucleoprotein)
- ANO3 (anoctamin 3)
- CIZ1 (CDKN1A interacting zinc finger protein 1)
- GBA2 (glucosylceramidase beta 2)
- SCP2 (sterol carrier protein 2)
- CACNA1A (calcium voltage-gated channel subunit alpha1 A)
- RPGRIP1L (RPGRIP1 like)
- MTM1 (myotubularin 1)
- COX8A (cytochrome c oxidase subunit 8A)
- ITPR1 (inositol 1,4,5-trisphosphate receptor type 1)
- SLC52A2 (solute carrier family 52 member 2)
- STUB1 (STIP1 homology and U-box containing protein 1)
- AFG3L2 (AFG3 like matrix AAA peptidase subunit 2)
- FGF14 (fibroblast growth factor 14)
- PIK3R5 (phosphoinositide-3-kinase regulatory subunit 5)
- DNMT1 (DNA methyltransferase 1)
- IFRD1 (interferon related developmental regulator 1)
- PPP2R2B (protein phosphatase 2 regulatory subunit Bbeta)
- CACNA1G (calcium voltage-gated channel subunit alpha1 G)

Set: Head Tremor
An unintentional, oscillating to-and-fro muscle movement affecting head movement. (Human Phenotype Ontology, HP_0002346)
Link: https://www.disgenet.org/browser/0/1/0/C0239882
